Compound: PD231900
Species: Homo sapiens
Database: Probes & Drugs

Targets (4):
- KMT2A (lysine methyltransferase 2A): biochemical pActivity 4.85
- MEN1 (menin 1): biochemical pActivity 4.85
- REP: biochemical pActivity 7.52
- RORC (RAR related orphan receptor C): biochemical pActivity 4.9
